Organism: Homo sapiens
Source: Harmonizome dataset GeneRIF Biological Term Annotations
Set type: biological term
Association: gene-biological term associations from literature-supported statements describing functions of genes
Measurement: association by literature curation

Genes (4):
AKR1D1, C2, CFB, SKIC2

Gene list: skiv2l
superkiller viralicidic activity 2-like (S. cerevisiae). DEAD box proteins, characterized by the conserved motif Asp-Glu-Ala-Asp (DEAD), are putative RNA helicases. They are implicated in a number of cellular processes involving alteration of RNA secondary structure such as translation initiation, nuclear and mitochondrial splicing, and ribosome and spliceosome assembly. Based on their distribution patterns, some members of this family are believed to be involved in embryogenesis, spermatogenesis, and cellular growth and division. This gene encodes a DEAD box protein, which is a human homologue of yeast SKI2 and may be involved in antiviral activity by blocking translation of poly(A) deficient mRNAs. This gene is located in the class III region of the major histocompatibility complex. [provided by RefSeq, Jul 2008] (NCBI Entrez Gene Database, 6499)
